# Fanconi anemia complementation group Q

Organism: Homo sapiens
Source: Rat Genome Database disease ontology annotations
Evidence codes: IAGP association of genotype and phenotype

A Fanconi anemia that has material basis in compound heterozygous mutation in the ERCC4 gene on chromosome 16p13.

Genes annotated directly (1):
- ERCC4 (ERCC excision repair 4, endonuclease catalytic subunit): IAGP from ClinVar; IAGP from OMIM; IAGP from ClinVar PMID:17183314; 5 more

Identifier: DOID:0111093
Synonyms: FANCQ
Parent terms: is a autosomal recessive disease; is a Fanconi anemia
